STK32B (Homo sapiens): relations recorded in curated interaction databases

STK32B interacts with DSP (IntAct/BioGRID) [PMID 32707033]; GCN1 (IntAct/BioGRID) [PMID 32707033]; GLRX3 (IntAct/BioGRID) [PMID 32707033]; HLA-A (IntAct/BioGRID) [PMID 32707033]; HSP90AA1 (BioGRID) [PMID 22939624]; HSP90AB1 (IntAct) [PMID 22939624]; HSPB1 (IntAct/BioGRID) [PMID 32707033]; LAGE3 (IntAct/BioGRID) [PMID 32707033]; MAPK12 (IntAct/BioGRID) [PMID 32707033]; MMS19 (IntAct/BioGRID) [PMID 32707033]; NUDCD1 (IntAct) [PMID 29021621]; OSGEP (IntAct/BioGRID) [PMID 32707033]; PNMA2 (IntAct/BioGRID) [PMID 32707033]; POLDIP2 (IntAct/BioGRID) [PMID 32707033]; SERPINB3 (IntAct/BioGRID) [PMID 32707033]; USP7 (IntAct/BioGRID) [PMID 32707033].